ZFP69 (ZFP69 zinc finger protein)
Homo sapiens, ChEA3 tissue library, all tissues

Content: genes co-expressed with the factor in samples of this tissue

Co-expressed genes (300):
CTD-2540L5.9, HNRNPCP1, CACNA1F, PDE10A, RP11-624D20.1, RP11-30B1.1, EMC10, ASTE1, PIH1D2, ZMAT1, RPSAP36, USH1G, GIPC2, SYT5, MKRN5P, RP1-95L4.3, ENOX1, PTMAP1, ASXL3, MYO3A, CNTD1, RP11-463D19.2, RNF138P1, KRT8P48, TRBV15,
AL590762.6, YES1P1, RPL21P10, ANAPC1P1, RP11-452G18.1, GOLGA1, MACROD2, CECR2, LYRM9, KMT2A, PBRM1, COX7CP1, FAM184A, CEP250, TCEAL4, SMNDC1, MTND5P26, PHF14, NXNL1, ETFDH, METTL15, GOLGA8A, JHY, NCBP1, SUPT20H,
RBAK-RBAKDN, FABP5P11, PPIAP28, DDX43, LA16C-431H6.6, ZNF572, RP11-296E7.1, GJA1P1, ZNF696, ELL2P1, MED26, PHKA2, RPL14P5, RPSAP51, SEC23IP, NBEAP1, RP11-480I12.2, CFAP36, TEX12, SNX4, SLC14A2, KHDC4, IMMTP1, NGLY1, SEC63P2,
CTD-2547E10.3, TRAV12-1, GRK3, HMGN1P28, RP11-241J12.3, THEM4, TTLL6, PDE12, ATP6V1G1P7, MRPS18C, RP11-15J10.8, RP11-603B24.1, RP11-384B12.2, NEK10, GRIP1, OSBPL7, SERP2, SGPP2, KANK4, GMCL1, SEC14L1P1, MICOS10P3, RP11-1023L17.1, KLK14, H3P16,
RP11-333E13.2, RP11-104C4.6, WT1, RP11-3K24.2, ARIH1, XRCC6P4, CERKL, RP11-730G20.2, PUS7L, RP11-420B22.2, OR6K1P, SCYL2, GOLPH3, RTF1, AC138645.2, RP11-160A9.3, FAM153CP, RP11-844P9.2, POLR3C, EXO5, XPNPEP1, CCNT2, CD164, ZNF492, ELMOD2,
STRAP, VN1R1, STK38, CRIP3, ZNF189, RP11-6J24.3, C3orf80, ZNF275, CAP1, RP11-51L5.2, ALKAL2, RP11-696L21.2, RPSAP74, RPSAP24, LARP4P, KLHDC8B, SMG9, PCNX4, PSME3IP1, PPIAP1, CHD9, ZNF654, ZNF639, STK32A, AC013399.3,
TRIM60P14, OR1X1P, TUBBP10, AIMP1P1, PARD3B, DAQB-143M3.10, ENSA, RAB9A, ERP27, PPP3CB, RPS8, AC012358.4, CATSPERT, P3H4, SGSM1, GPR6, RPL7AP2, MYB, CTBP2P6, OPN3, PPP4R4, CFAP20DC, FIMP1, PABPC1P10, BNC1,
RP11-203F10.6, RP11-295P9.13, RP11-134F2.8, MFF, ROCK1, IGHV1OR15-1, RP11-294C11.4, TRIM24, GOLGA8T, AP002884.2, RP11-591L14.1, SPIN2B, GATAD1, PCDHB13, SAP30, MRPS31P5, SIGLEC17P, TM7SF3, CH507-236L23.2, CH507-338C24.2, TPM4P1, TBC1D12, SDAD1P2, MIER3, TTC9B,
MESP2, PRKG2, SPDYE16, RP4-566D2.1, RP4-796I17.5, FGGY, BARX1, RAP1A, ZNF439, RP11-111F5.2, ERI2, VPS36, TMEM18, EIF3KP3, GUSBP3, WDR59, ZBTB3, RP11-568J23.1, WNK3, PMS2CL, TAF9P3, RP11-452K20.1, CEP170, RPL35AP19, AC009963.3,
KLHL17, AC002310.11, ETF1P2, IGHEP2, RPL17P37, IMPACT, CMTR2, GNL2, UPK3B, FBXO4, DDX52, LONRF3, CALY, ZNF92, NFYC, PRPSAP2, TICAM2, ZBED11, TMEM35A, U2AF1L4, MTATP6P15, RBM44, FRMD4A, DENND6A, LRCH2,
PPT1, ZBTB8B, RP11-281O15.7, ZNF728, TUSC1, DCAF12L2, RP11-318G8.2, SAMD3, ZNF521, ASCC2, RAB39B, RP11-213G2.3, POM121L1P, RPS2P46, ZFP28, AC105342.1, SHROOM2, RP11-1094M14.8, XXBAC-BCX105D18.9, GEMIN6, CEP131, CCER2, KLRA1P, LANCL3, TDRD9,
RP11-18M17.1, MUTYH, SLC25A36, ENKD1, RP11-1109M24.14, BORCS5, UBA5, SLC7A5P1, PAXBP1, PIK3R4, UBN1, CHST10, CARD8, RPSAP50, GIMAP8, RP11-57K17.1, COL9A2, RP11-452N17.1, AP006285.1, AP006285.2, ZNF354C, ANAPC4, ZNF12, RPS2, TAS2R14
